GO term: positive regulation of calcium ion-dependent exocytosis
Species: Caenorhabditis elegans
Database: Gene Ontology annotations
Description: Any process that activates or increases the frequency, rate or extent of calcium ion-dependent exocytosis.
Identifier: GO:0045956
Synonyms: up regulation of calcium ion-dependent exocytosis; up-regulation of calcium ion-dependent exocytosis; upregulation of calcium ion-dependent exocytosis
Parent terms: is a regulation of calcium ion-dependent exocytosis; is a positive regulation of regulated secretory pathway
Regulates: positively regulates calcium-ion regulated exocytosis
Aspect: biological process
Evidence codes: IBA biological aspect of ancestor

Genes annotated directly (1):
- rbf-1 (Rabphilin-1): involved in, IBA
